Gene set: lateral dorsal aorta
Species: Danio rerio
Database: FishEnrichr library Phenotype GeneRIF
Set type: genes linked to the term through PubMed papers that mention both

Genes (10):
- aqp8a.1 (aquaporin 8a, tandem duplicate 1)
- gata2b (GATA binding protein 2b)
- sema3aa (sema domain, immunoglobulin domain (Ig), short basic domain, secreted, (semaphorin) 3Aa)
- sox18 (SRY-box transcription factor 18)
- sox7 (SRY-box transcription factor 7)
- tal1 (T-cell acute lymphocytic leukemia 1)
- tbx20 (T-box transcription factor 20)
- tbx5a (T-box transcription factor 5a)
- twist3 (twist3)
- unc45a (unc-45 myosin chaperone A)
